# valproic

Organism: Homo sapiens
Source: Harmonizome dataset GeneRIF Biological Term Annotations
Set type: biological term
Association: gene-biological term associations from literature-supported statements describing functions of genes
Measurement: association by literature curation

Genes (38):
- SMN2 (survival of motor neuron 2, centromeric)
- FABP2 (fatty acid binding protein 2)
- ABCB1 (ATP binding cassette subfamily B member 1)
- CPS1 (carbamoyl-phosphate synthase 1)
- NPY (neuropeptide Y)
- NFKB1 (nuclear factor kappa B subunit 1)
- MMP2 (matrix metallopeptidase 2)
- MAGEB2 (MAGE family member B2)
- H2AX (H2A.X variant histone)
- ST3GAL5 (ST3 beta-galactoside alpha-2,3-sialyltransferase 5)
- TP53 (tumor protein p53)
- MECP2 (methyl-CpG binding protein 2)
- SP1 (Sp1 transcription factor)
- APP (amyloid beta precursor protein)
- FOXO1 (forkhead box O1)
- SOD2 (superoxide dismutase 2)
- SMAD4 (SMAD family member 4)
- CYP3A4 (cytochrome P450 family 3 subfamily A member 4)
- ST8SIA4 (ST8 alpha-N-acetyl-neuraminide alpha-2,8-sialyltransferase 4)
- GNAI2 (G protein subunit alpha i2)
- ESR1 (estrogen receptor 1)
- PTGES (prostaglandin E synthase)
- SLC22A5 (solute carrier family 22 member 5)
- WIF1 (Wnt inhibitory factor 1)
- AKT1 (AKT serine/threonine kinase 1)
- UGT1A6 (UDP glucuronosyltransferase family 1 member A6)
- CTAG1B (cancer/testis antigen 1B)
- ITGB1 (integrin subunit beta 1)
- TNFSF10 (TNF superfamily member 10)
- CDKN1B (cyclin dependent kinase inhibitor 1B)
- TERT (telomerase reverse transcriptase)
- CCND2 (cyclin D2)
- POLG (DNA polymerase gamma, catalytic subunit)
- MICA (MHC class I polypeptide-related sequence A)
- NOTCH1 (notch receptor 1)
- CTNNB1 (catenin beta 1)
- NAB1 (NGFI-A binding protein 1)
- ST8SIA2 (ST8 alpha-N-acetyl-neuraminide alpha-2,8-sialyltransferase 2)
